# PMC11373733-ABR-13-34_Suppl1.pdf-177-SETDB1_SETDB1

Organism: Homo sapiens
Source: Harmonizome dataset Rummagene Transcription Factor Associations 2026
Set type: transcription factor
Association: gene-transcription factor associations from automated text-mining of biomedical literature
Measurement: association by text-mining

Genes (37):
STRN TMEM123 DTX4 NARS1 TP53 SFTA2 BLCAP PSMB6 MRPS22 ARID3A C19orf33 UBA2 LILRB4 RABEPK DTD2 C3orf38 IQCB1 RNF8 COG6 RIN1 TRIM26 WARS2 LARS2 SPCS2 HLA-A
WDR36 LAMTOR5 PLP2 GALC LILRA5 PCNX3 PPP3R1 PRAG1 OAS1 WTAP RHCE TLCD3A

Study: PMC11373733
